Organism: Gallus gallus
Source: Gene Ontology annotations
Aspect: biological process
Evidence codes: IEA electronic annotation; ISS sequence or structural similarity

Genes annotated directly (4):
- WDR82 (WD repeat domain 82): involved in, IEA; ISS
- RPRD1A (regulation of nuclear pre-mRNA domain containing 1A): involved in, IEA; ISS
- PPP1CA (protein phosphatase 1 catalytic subunit alpha): involved in, IEA
- RPRD1B (regulation of nuclear pre-mRNA domain containing 1B): involved in, IEA

GO term: RNA polymerase II promoter clearance
A process that mediates the transition from the initiation to the elongation phases of transcription by RNA polymerase II, generally including a conformational change from the initiation conformation to the elongation conformation. Promoter clearance often involves breaking contact with transcription factors involved only in the initiation phase and making contacts with elongation specific factors.
Identifier: GO:0001111
Synonyms: promoter clearance from RNA polymerase II promoter; promoter escape from RNA polymerase II promoter; promoter-paused RNA polymerase II release
Parent terms: is a promoter clearance during DNA-templated transcription; part of transcription by RNA polymerase II
